PSMD7
Homo sapiens, miEAA, NPInter mature

microRNAs (57):
- hsa-miR-103a-2-5p
- hsa-miR-107
- hsa-miR-1184
- hsa-miR-1251-5p
- hsa-miR-1271-3p
- hsa-miR-1276
- hsa-miR-1283
- hsa-miR-1290
- hsa-miR-138-2-3p
- hsa-miR-141-3p
- hsa-miR-15a-3p
- hsa-miR-15b-3p
- hsa-miR-15b-5p
- hsa-miR-16-1-3p
- hsa-miR-181a-2-3p
- hsa-miR-182-3p
- hsa-miR-195-3p
- hsa-miR-200a-3p
- hsa-miR-2054
- hsa-miR-29a-3p
- hsa-miR-3065-3p
- hsa-miR-3133
- hsa-miR-3143
- hsa-miR-3147
- hsa-miR-32-3p
- hsa-miR-320a-3p
- hsa-miR-320b
- hsa-miR-320c
- hsa-miR-320d
- hsa-miR-331-3p
- hsa-miR-3529-5p
- hsa-miR-369-3p
- hsa-miR-379-3p
- hsa-miR-424-3p
- hsa-miR-450b-3p
- hsa-miR-497-3p
- hsa-miR-508-3p
- hsa-miR-520d-3p
- hsa-miR-524-3p
- hsa-miR-548b-3p
- hsa-miR-548c-3p
- hsa-miR-548d-3p
- hsa-miR-548h-5p
- hsa-miR-548j-5p
- hsa-miR-548m
- hsa-miR-548n
- hsa-miR-548w
- hsa-miR-559
- hsa-miR-576-3p
- hsa-miR-590-3p
- hsa-miR-655-3p
- hsa-miR-6838-5p
- hsa-miR-7-1-3p
- hsa-miR-7-2-3p
- hsa-miR-9-3p
- hsa-miR-924
- hsa-miR-96-5p
